Organism: Mus musculus
Source: miEAA, miRPathDB GO Molecular function mature

microRNAs (2):
mmu-miR-3964, mmu-miR-503-5p

microRNA set: steroid binding
